Organism: Homo sapiens
Source: miEAA, GO Annotations mature

microRNAs (1):
hsa-miR-130b-3p

microRNA set: negative regulation of macrophage derived foam cell differentiation (GO:0010745)
